# PMC6995218-12864 2020 6525 MOESM6 ESM.xlsx-Sirtuin Sign 30 AR-DEG-Symbol AR

Organism: Homo sapiens
Source: Enrichr library Rummagene transcription factors
Set type: gene sets mined from supplementary tables of open-access papers
Resource: https://rummagene.com/

Genes (29):
NDUFB10, SLC25A4, PRKAA1, SF3A1, ATP5PB, LDHD, VDAC2, JUN, SIRT5, NDUFA11, NDUFS3, LDHA, SIRT3, NDRG1, PGK1, AGTRAP, TSPO, PCK1, NDUFB5, NFE2L2, SOD2, EPAS1, NDUFB6, MAPK6, ACLY,
LDHB, NQO1, POLR2F, ACADL

Study: PMC6995218
